Gene list: PMC3564263-msb201265-s8.xls-Up-regulated genes-Meiosis
Species: Homo sapiens
Database: Enrichr library Rummagene signatures
Study: PMC3564263
Set type: gene sets mined from supplementary tables of open-access papers
Resource: https://rummagene.com/

Labelled up (26):
- APOM (apolipoprotein M)
- DBT (dihydrolipoamide branched chain transacylase E2)
- HELQ (helicase, POLQ like)
- HORMAD1 (HORMA domain containing 1)
- KIF1B (kinesin family member 1B)
- KIF20B (kinesin family member 20B)
- KIF24 (kinesin family member 24)
- KIF26A (kinesin family member 26A)
- KIF2C (kinesin family member 2C)
- KIF3C (kinesin family member 3C)
- KIF4A (kinesin family member 4A)
- KIF4B (kinesin family member 4B)
- KIF5C (kinesin family member 5C)
- LIN54 (lin-54 DREAM MuvB core complex component)
- MNS1 (meiosis specific nuclear structural 1)
- NANOS1 (nanos C2HC-type zinc finger 1)
- PDS5B (PDS5 cohesin associated factor B)
- PHKG2 (phosphorylase kinase catalytic subunit gamma 2)
- POLH (DNA polymerase eta)
- PPP3CB (protein phosphatase 3 catalytic subunit beta)
- PPP3CC (protein phosphatase 3 catalytic subunit gamma)
- PTK2 (protein tyrosine kinase 2)
- SCP2 (sterol carrier protein 2)
- SYCP2 (synaptonemal complex protein 2)
- SYCP3 (synaptonemal complex protein 3)
- TTBK2 (tau tubulin kinase 2)
